Gene list: Autoimmune polyendocrinopathy type 1 ORPHA:3453
Species: Homo sapiens
Database: Enrichr library Orphanet Augmented 2021
Set type: genes associated with a disease
Resource: http://www.orphadata.org/

Genes (101):
AKNA, HELB, CSF3R, LST1, C5AR2, SIGLEC10, FFAR2, NIBAN3, KLRD1, PARP15, SLC25A45, GNLY, LAT, AIRE, MDS2, SHISAL2A, RIPOR2, ZNF101, PRAM1, ZBP1, SCIMP, JAK3, ZNF831, SPN, LY9,
CFP, RSRP1, FGD2, VENTX, IKZF3, APOBEC3A, ACAP1, ITK, RASGRP4, LILRA5, PYHIN1, FAM153B, PEAK3, TRIM73, LASP1NB, SLC26A8, TESPA1, ATG16L2, CLEC17A, FCRL2, IGSF6, GIMAP1, AP000347, CD3G, TRAF3IP3,
SLAMF6, SNX20, HRH4, TTC16, FCAR, CD160, SPIB, CARINH, PPIAL4G, IL21R, NMUR1, SLFN12L, ARRDC5, MDM4, SCML4, LILRA2, CLEC2D, FCN1, BEST1, FCRL1, SLC24A4, CCR4, SLC11A1, ZC3H12D, TLR10,
FCRL3, CFLAR, CLEC4C, CD300LD, MEFV, RHD, ARHGAP15, ZBTB25, PATL2, LRRC25, ZNF333, CD6, CNR2, TRABD2A, SLC4A1, NLRC3, SIGLEC8, MYO1F, C16orf54, IL12RB1, ITGAX, NLRP12, SFI1, ZNF506, FCRL5,
CCDC88B
